Phenotype: increased pancreatic islet cell apoptosis
Species: Mus musculus
Database: Mouse Genome Informatics, Mammalian Phenotype annotations of single-gene genotypes
Description: increase in the number of pancreatic islet cells undergoing programmed cell death
Identifier: MP:0014121
Parent terms: is a abnormal pancreatic islet cell apoptosis
Child terms with annotated genes: increased pancreatic beta cell apoptosis (9)

Genes whose perturbation gives this phenotype (7):
- Cd38 (CD38 antigen): Cd38<tm1Lnd>/Cd38<tm1Lnd> PMID:17003338
- Clock (clock circadian regulator): Clock<m1Jt>/Clock<m1Jt> PMID:20562852
- Col5a3 (collagen, type V, alpha 3): Col5a3<tm1Dgr>/Col5a3<tm1Dgr> PMID:21293061
- Kcnh6 (potassium voltage-gated channel, subfamily H (eag-related), member 6): Kcnh6<em1Jkya>/Kcnh6<em1Jkya> PMID:30590050
- Ins2 (insulin II): Ins2<Akita>/Ins2<Akita> PMID:19955657
- Lepr (leptin receptor): Lepr<db>/Lepr<db> PMID:19955657
- Aldh1b1 (aldehyde dehydrogenase 1 family, member B1): Aldh1b1<tm1.1(KOMP)Vlcg>/Aldh1b1<tm1.1(KOMP)Vlcg> PMID:26518685

Further genes annotated to more specific terms (7):
Sec61a1 Bad Pdx1 Alx3 Uox Upk1a Tgfbi
